# slow growth (part 2 of 3)

Organism: Caenorhabditis elegans
Source: WormBase phenotype annotations

Any variation that causes a reduction in growth rate compared to control.

Genes whose perturbation gives this phenotype, continued:
- glr-6: (allele) WB:WBVar00250464
- glrx-5: (RNAi) WBPaper00005654; (RNAi) WBPaper00006395
- gna-2: (RNAi) WBPaper00040984
- gob-1 (Trehalose-phosphatase): (RNAi) WBPaper00006395
- gon-14: (allele) WBPaper00006440; (RNAi) WBPaper00006395
- gop-2: (RNAi) WBPaper00005599; (RNAi) WBPaper00006395
- gop-3: (RNAi) WBPaper00005654
- got-1.2: (RNAi) WBPaper00006395
- gpb-1: (RNAi) WBPaper00040984
- gpch-1: (RNAi) WBPaper00036429
- grl-25: (RNAi) WBPaper00036429
- grl-4: (RNAi) WBPaper00006395
- gro-3: (allele) WB:WBVar00144874
- gsa-1: (RNAi) WBPaper00006395
- gsk-3: (RNAi) WBPaper00006395; (RNAi) WBPaper00024497
- gsp-2: (RNAi) WBPaper00040984
- gspd-1: (RNAi) WBPaper00005654; (RNAi) WBPaper00006395
- gss-1: (RNAi) WBPaper00005654
- gst-19: (RNAi) WBPaper00030811
- gst-38: (RNAi) WBPaper00030811
- gst-9: (RNAi) WBPaper00030811
- gsto-1: (RNAi) WBPaper00006395
- gtf-2E1: (RNAi) WBPaper00006395
- gtf-2E2: (RNAi) WBPaper00005654
- gtf-2F1: (RNAi) WBPaper00006395
- gtf-2F2 (General transcription factor IIF subunit 2): (RNAi) WBPaper00006395
- gtf-2H1: (RNAi) WBPaper00006395
- gtf-2H2C: (RNAi) WBPaper00006395
- gtf-2H3: (RNAi) WBPaper00005599
- gtl-1: (RNAi) WBPaper00004651
- gtl-2: (allele) WBPaper00036046
- guk-1: (RNAi) WBPaper00004402; (RNAi) WBPaper00006395
- gut-2: (RNAi) WBPaper00006395
- H06I04.3: (RNAi) WBPaper00005654
- H06I04.8: (RNAi) WBPaper00040984
- H06I04.9: (RNAi) WBPaper00040984
- H20J04.4: (RNAi) WBPaper00024497; (RNAi) WBPaper00031057
- H20J04.6 (Transmembrane protein 222): (allele) WBPaper00038354
- H35B03.2: (RNAi) WBPaper00005654
- H41C03.1: (RNAi) WBPaper00006395; (RNAi) WBPaper00040984
- hach-1 (3-hydroxyisobutyryl-CoA hydrolase, mitochondrial): (RNAi) WBPaper00006395
- haf-1: (allele) WBPaper00035985
- haf-4: (allele) WBPaper00033097; (RNAi) WBPaper00004402; (RNAi) WBPaper00006395
- haf-9: (allele) WBPaper00033097
- ham-3: (RNAi) WBPaper00027756
- hars-1: (RNAi) WBPaper00005654; (RNAi) WBPaper00006395; (RNAi) WBPaper00040984; 1 more
- hda-4 (Histone deacetylase 4): (RNAi) WBPaper00006395
- hel-1: (RNAi) WBPaper00031057
- hgrs-1: (RNAi) WBPaper00005654; (RNAi) WBPaper00027756
- hid-1 (Protein HID1): (RNAi) WBPaper00024497
- him-10: (RNAi) WBPaper00006395
- his-1: (RNAi) WBPaper00024497
- his-10: (RNAi) WBPaper00006395
- his-11: (RNAi) WBPaper00040984
- his-13: (RNAi) WBPaper00006395
- his-14: (RNAi) WBPaper00006395
- his-15: (RNAi) WBPaper00040984
- his-18: (RNAi) WBPaper00006395; (RNAi) WBPaper00041034
- his-19: (RNAi) WBPaper00027135
- his-2: (RNAi) WBPaper00006395; (RNAi) WBPaper00027135; (RNAi) WBPaper00040984
- his-20: (RNAi) WBPaper00006395; (RNAi) WBPaper00027135; (RNAi) WBPaper00040984; 1 more
- his-21: (RNAi) WBPaper00027135
- his-22: (RNAi) WBPaper00006395; (RNAi) WBPaper00027135; (RNAi) WBPaper00040984; 1 more
- his-25: (RNAi) WBPaper00006395
- his-26: (RNAi) WBPaper00006395
- his-27: (RNAi) WBPaper00040984
- his-28: (RNAi) WBPaper00006395; (RNAi) WBPaper00041034
- his-3 (Histone H2A): (RNAi) WBPaper00006395; (RNAi) WBPaper00027135; (RNAi) WBPaper00040984; 1 more
- his-30: (RNAi) WBPaper00006395; (RNAi) WBPaper00027135; (RNAi) WBPaper00041034
- his-31: (RNAi) WBPaper00006395; (RNAi) WBPaper00027756; (RNAi) WBPaper00027135
- his-33: (RNAi) WBPaper00006395; (RNAi) WBPaper00027135; (RNAi) WBPaper00041034
- his-37: (RNAi) WBPaper00006395
- his-38: (RNAi) WBPaper00006395; (RNAi) WBPaper00041034
- his-39: (RNAi) WBPaper00006395; (RNAi) WBPaper00027135; (RNAi) WBPaper00040984; 1 more
- his-4: (RNAi) WBPaper00006395; (RNAi) WBPaper00027135; (RNAi) WBPaper00040984; 1 more
- his-40: (RNAi) WBPaper00006395; (RNAi) WBPaper00027135; (RNAi) WBPaper00040984
- his-42: (RNAi) WBPaper00006395
- his-44: (RNAi) WBPaper00040984
- his-45: (RNAi) WBPaper00006395; (RNAi) WBPaper00040984
- his-46: (RNAi) WBPaper00006395
- his-47: (RNAi) WBPaper00006395; (RNAi) WBPaper00027135; (RNAi) WBPaper00041034
- his-48: (RNAi) WBPaper00006395; (RNAi) WBPaper00040984; (RNAi) WBPaper00041034
- his-49 (Histone H3): (RNAi) WBPaper00006395; (RNAi) WBPaper00027135; (RNAi) WBPaper00040984
- his-5: (RNAi) WBPaper00006395; (RNAi) WBPaper00041034
- his-50: (RNAi) WBPaper00006395; (RNAi) WBPaper00041034
- his-51: (RNAi) WBPaper00027135
- his-52: (RNAi) WBPaper00006395; (RNAi) WBPaper00027135; (RNAi) WBPaper00040984; 1 more
- his-53 (Histone H2A): (RNAi) WBPaper00027135
- his-54: (RNAi) WBPaper00006395; (RNAi) WBPaper00027135; (RNAi) WBPaper00040984; 1 more
- his-55: (RNAi) WBPaper00006395; (RNAi) WBPaper00040984
- his-56: (RNAi) WBPaper00006395
- his-57: (RNAi) WBPaper00006395; (RNAi) WBPaper00027135; (RNAi) WBPaper00041034
- his-58: (RNAi) WBPaper00006395; (RNAi) WBPaper00040984; (RNAi) WBPaper00041034
- his-59: (RNAi) WBPaper00006395; (RNAi) WBPaper00040984
- his-6: (RNAi) WBPaper00006395; (RNAi) WBPaper00027135; (RNAi) WBPaper00040984
- his-60: (RNAi) WBPaper00006395
- his-61: (RNAi) WBPaper00006395; (RNAi) WBPaper00027135; (RNAi) WBPaper00041034
- his-63: (RNAi) WBPaper00006395; (RNAi) WBPaper00040984
- his-64: (RNAi) WBPaper00006395; (RNAi) WBPaper00024497
- his-65: (RNAi) WBPaper00006395; (RNAi) WBPaper00027135; (RNAi) WBPaper00041034
- his-66: (RNAi) WBPaper00006395; (RNAi) WBPaper00040984; (RNAi) WBPaper00041034
- his-67: (RNAi) WBPaper00004402; (RNAi) WBPaper00006395; (RNAi) WBPaper00027135
- his-68: (RNAi) WBPaper00041034
- his-69: (RNAi) WBPaper00006395
- his-7: (RNAi) WBPaper00006395; (RNAi) WBPaper00027135; (RNAi) WBPaper00040984; 1 more
- his-71: (RNAi) WBPaper00006395; (RNAi) WBPaper00027135; (RNAi) WBPaper00041034
- his-72: (RNAi) WBPaper00027135
- his-73: (RNAi) WBPaper00006395; (RNAi) WBPaper00040984
- his-74: (RNAi) WBPaper00006395; (RNAi) WBPaper00027135
- his-8: (RNAi) WBPaper00006395; (RNAi) WBPaper00027135; (RNAi) WBPaper00040984; 1 more
- his-9: (RNAi) WBPaper00006395
- hlh-1: (RNAi) WBPaper00027756
- hlh-4: (RNAi) WBPaper00006395
- hlh-6: (allele) WBPaper00032277
- hmg-1.2: (RNAi) WBPaper00006395; (RNAi) WBPaper00027756
- hmg-3: (RNAi) WBPaper00005599; (RNAi) WBPaper00028984
- hmg-4: (RNAi) WBPaper00036429
- hmgr-1: (RNAi) WBPaper00005654
- hmgs-1: (RNAi) WBPaper00005654; (RNAi) WBPaper00040984
- hpl-2 (Chromobox protein homolog hpl-2): (RNAi) WBPaper00005176; (RNAi) WBPaper00028369
- hpo-11: (RNAi) WBPaper00006395
- hpo-18 (ATP synthase subunit epsilon, mitochondrial): (RNAi) WBPaper00005654; (RNAi) WBPaper00006395; (RNAi) WBPaper00040984
- hpo-19: (RNAi) WBPaper00005654
- hpo-26: (RNAi) WBPaper00005654
- hpo-34 (Protein kinase domain-containing protein;ZM domain-containing protein): (RNAi) WBPaper00005654; (RNAi) WBPaper00006395
- hpo-8: (RNAi) WBPaper00005654
- hpr-17: (RNAi) WBPaper00005736
- hrg-13: (RNAi) WBPaper00006395
- hrpa-1: (RNAi) WBPaper00005654; (RNAi) WBPaper00006395
- hrpu-1: (RNAi) WBPaper00005654; (RNAi) WBPaper00040984
- hsf-1: (RNAi) WBPaper00006395
- hsp-1: (RNAi) WBPaper00040984
- hsp-110 (Heat shock protein 110): (RNAi) WBPaper00004403; (RNAi) WBPaper00005654; (RNAi) WBPaper00006395
- hsp-16.1: (RNAi) WBPaper00030811
- hsp-16.11: (RNAi) WBPaper00030811
- hsp-16.2: (RNAi) WBPaper00030811
- hsp-16.41: (RNAi) WBPaper00030811
- hsp-4: (RNAi) WBPaper00024497; (RNAi) WBPaper00040984
- hsp-6: (allele) WBPaper00056290; (RNAi) WBPaper00024269; (RNAi) WBPaper00040984
- hsp-60: (RNAi) WBPaper00024269; (RNAi) WBPaper00027723; (RNAi) WBPaper00040984
- hsp-90: (RNAi) WBPaper00040984
- htz-1: (RNAi) WBPaper00006395; (RNAi) WBPaper00027756
- hut-1: (allele) WBPaper00032977; (RNAi) WBPaper00032977
- hxk-1: (RNAi) WBPaper00040984
- iars-1 (Isoleucine--tRNA ligase, cytoplasmic): (RNAi) WBPaper00005654; (RNAi) WBPaper00040984; (RNAi) WBPaper00041034
- iars-2: (RNAi) WBPaper00006395
- icd-1: (RNAi) WBPaper00004651; (RNAi) WBPaper00005654; (RNAi) WBPaper00006395
- icd-2: (RNAi) WBPaper00004402; (RNAi) WBPaper00006395
- icln-1: (RNAi) WBPaper00005654; (RNAi) WBPaper00006395
- idha-1: (RNAi) WBPaper00006395
- idpp-2: (RNAi) WBPaper00006395
- ifa-1: (RNAi) WBPaper00006395
- ifc-2: (RNAi) WBPaper00006395
- ife-3 (Eukaryotic translation initiation factor 4E-3): (allele) WBPaper00046877
- iff-2: (RNAi) WBPaper00040984
- ifg-1: (RNAi) WBPaper00005654; (RNAi) WBPaper00006395
- ifo-1: (RNAi) WBPaper00005654; (RNAi) WBPaper00006395
- iglr-2: (allele) WBPaper00049467
- ima-3: (RNAi) WBPaper00040984
- imb-2: (RNAi) WBPaper00005654; (RNAi) WBPaper00006395
- imb-3: (RNAi) WBPaper00004402; (RNAi) WBPaper00040984
- imp-2: (RNAi) WBPaper00006395; (RNAi) WBPaper00024497; (RNAi) WBPaper00024460
- inf-1 (Eukaryotic initiation factor 4A): (RNAi) WBPaper00031057; (RNAi) WBPaper00040984; (RNAi) WBPaper00041034
- inos-1: (RNAi) WBPaper00006395; (RNAi) WBPaper00031535
- ins-17: (RNAi) WBPaper00040984
- ins-33 (INSulin related): (RNAi) WBPaper00004402
- ints-2: (RNAi) WBPaper00040984
- ints-4: (RNAi) WBPaper00004402
- ints-5: (RNAi) WBPaper00006395
- inx-11: (RNAi) WBPaper00005654; (RNAi) WBPaper00006395
- inx-12 (Innexin-12): (RNAi) WBPaper00006395
- inx-13: (RNAi) WBPaper00006395
- inx-16: (allele) WB:WBVar00250573; (RNAi) WBPaper00006395
- inx-3: (RNAi) WBPaper00006395
- ipgm-1: (RNAi) WBPaper00004402
- ire-1: (allele) WBPaper00005044
- irg-7: (RNAi) WBPaper00006395
- irx-1: (RNAi) WBPaper00027756
- isp-1: (allele) WBPaper00035965
- isw-1: (RNAi) WBPaper00005654; (RNAi) WBPaper00006395; (RNAi) WBPaper00031057
- itr-1: (allele) WB:WBVar00242483; (RNAi) WBPaper00040984
- jhdm-1: (RNAi) WBPaper00005736
- jun-1: (RNAi) WBPaper00027756
- K01A6.4: (RNAi) WBPaper00006395
- K03A11.8: (allele) WB:WBVar00250265
- K03B4.1: (RNAi) WBPaper00005654; (RNAi) WBPaper00006395
- K04C2.2: (RNAi) WBPaper00004651; (RNAi) WBPaper00005654; (RNAi) WBPaper00006395
- K04C2.5: (RNAi) WBPaper00004651
- K04C2.8: (RNAi) WBPaper00005654; (RNAi) WBPaper00006395
- K04G7.1: (RNAi) WBPaper00004403; (RNAi) WBPaper00005599; (RNAi) WBPaper00005654; 1 more
- K05C4.2: (RNAi) WBPaper00006395
- K07A12.5: (RNAi) WBPaper00004402; (RNAi) WBPaper00006395; (RNAi) WBPaper00024944
- K07C5.12: (RNAi) WBPaper00005599; (RNAi) WBPaper00005654
- K07F5.14: (RNAi) WBPaper00005599; (RNAi) WBPaper00005654; (RNAi) WBPaper00006395
- K08D12.3: (RNAi) WBPaper00040984
- K08F9.4: (RNAi) WBPaper00006395
- K09D9.1: (RNAi) WBPaper00030811
- K09H11.11: (RNAi) WBPaper00036429
- K09H9.11: (RNAi) WBPaper00031057
- K09H9.7: (RNAi) WBPaper00031057
- K10G9.2: (RNAi) WBPaper00006395
- K11D9.5: (RNAi) WBPaper00040984; (RNAi) WBPaper00042204
- K11H12.12: (RNAi) WBPaper00006395
- K11H12.13: (RNAi) WBPaper00006395
- K11H3.2: (RNAi) WBPaper00004403
- K12H4.3: (RNAi) WBPaper00005599; (RNAi) WBPaper00005654; (RNAi) WBPaper00036429; 1 more
- K12H4.5: (RNAi) WBPaper00005654; (RNAi) WBPaper00024497
- K12H4.t1: (RNAi) WBPaper00006395
- kars-1: (RNAi) WBPaper00005654; (RNAi) WBPaper00024497; (RNAi) WBPaper00040984; 1 more
- kbp-1 (KNL (kinetochore null) Binding Protein): (RNAi) WBPaper00005654; (RNAi) WBPaper00006395
- kbp-3: (RNAi) WBPaper00006395
- kdin-1 (KAP NTPase domain-containing protein): (RNAi) WBPaper00006395
- ketn-1: (RNAi) WBPaper00006395
- kin-10: (RNAi) WBPaper00004402; (RNAi) WBPaper00006395; (RNAi) WBPaper00027756; 2 more
- kin-18: (RNAi) WBPaper00005654
- kin-20: (RNAi) WBPaper00006395; (RNAi) WBPaper00027756
- kin-29: (allele) WBPaper00025090
- kin-3: (RNAi) WBPaper00027106
- kle-2: (RNAi) WBPaper00006395; (RNAi) WBPaper00040984
- klp-15: (RNAi) WBPaper00004402
- klp-16: (RNAi) WBPaper00036429
- krr-1: (RNAi) WBPaper00005599; (RNAi) WBPaper00005654
- larp-1: (allele) WBPaper00031914; (RNAi) WBPaper00005654; (RNAi) WBPaper00006395
- lars-1 (Leucine--tRNA ligase): (RNAi) WBPaper00005654; (RNAi) WBPaper00041034
- lars-2 (leucine--tRNA ligase): (RNAi) WBPaper00024497
- lat-1: (allele) WBPaper00035406
- ldb-1: (RNAi) WBPaper00006395
- leo-1: (RNAi) WBPaper00005599; (RNAi) WBPaper00005654; (RNAi) WBPaper00006395
- let-355: (RNAi) WBPaper00006395; (RNAi) WBPaper00028984; (RNAi) WBPaper00031057
- let-36: (allele) WB:WBVar00089060
- let-381: (RNAi) WBPaper00006395
- let-4: (RNAi) WBPaper00006395
- let-49: (RNAi) WBPaper00006395
- let-5: (allele) WB:WBVar00089030
- let-504: (RNAi) WBPaper00006395
- let-522: (RNAi) WBPaper00006395
- let-526: (RNAi) WBPaper00004402
- let-60: (RNAi) WBPaper00027756
- let-607: (RNAi) WBPaper00040984
- let-611: (RNAi) WBPaper00005599
- let-630: (RNAi) WBPaper00004402; (RNAi) WBPaper00006395; (RNAi) WBPaper00042204
- let-70: (RNAi) WBPaper00040984
- let-716: (RNAi) WBPaper00005599; (RNAi) WBPaper00005654; (RNAi) WBPaper00036429
- let-721 (Electron transfer flavoprotein-ubiquinone oxidoreductase, mitochondrial): (RNAi) WBPaper00005654
- let-754: (RNAi) WBPaper00005654; (RNAi) WBPaper00040984
- let-765: (RNAi) WBPaper00005654; (RNAi) WBPaper00006395; (RNAi) WBPaper00031057; 1 more
- let-767: (RNAi) WBPaper00005654; (RNAi) WBPaper00040984
- let-858: (RNAi) WBPaper00040984
- lgc-31: (RNAi) WBPaper00005654; (RNAi) WBPaper00006395
- lgc-46: (RNAi) WBPaper00005654
- lgc-54: (RNAi) WBPaper00005654
- lias-1: (RNAi) WBPaper00005654
- lido-11: (RNAi) WBPaper00006395
- lin-11 (Protein lin-11): (RNAi) WBPaper00004402
- lin-23: (RNAi) WBPaper00005654
- lin-29: (RNAi) WBPaper00027756
- lin-35 (Retinoblastoma-like protein homolog lin-35): (RNAi) WBPaper00006395; (RNAi) WBPaper00027756
- lin-40 (DIOX_N domain-containing protein;ELM2 domain-containing protein): (RNAi) WBPaper00006395; (RNAi) WBPaper00027756; (RNAi) WBPaper00027135
- lin-41: (RNAi) WBPaper00040984
- lin-49: (RNAi) WBPaper00006395
- lin-54: (RNAi) WBPaper00005654; (RNAi) WBPaper00006395
- lin-59 (putative histone-lysine N-methyltransferase lin-59): (RNAi) WBPaper00028984
- lin-61: (RNAi) WBPaper00005736
- lin-7: (RNAi) WBPaper00005654; (RNAi) WBPaper00006395
- lin-9 (Protein lin-9): (RNAi) WBPaper00005654; (RNAi) WBPaper00006395
- linc-109: (RNAi) WBPaper00004402
- lipl-4: (RNAi) WBPaper00030811
- lips-11: (RNAi) WBPaper00040984
- lir-1: (RNAi) WBPaper00027135
- lmtr-3: (allele) WB:WBVar00251240
- lon-1: (RNAi) WBPaper00036429
- lov-1: (RNAi) WBPaper00006395
- lpd-2: (RNAi) WBPaper00004402; (RNAi) WBPaper00005599
- lpd-6: (RNAi) WBPaper00004402
- lpd-7: (RNAi) WBPaper00005654
- lpd-9: (RNAi) WBPaper00005654
- lpl-1: (RNAi) WBPaper00005654; (RNAi) WBPaper00006395
- lpr-3: (RNAi) WBPaper00006395
- lron-2: (RNAi) WBPaper00006395
- lrp-1 (Low-density lipoprotein receptor-related protein): (RNAi) WBPaper00004402
- lsm-1: (RNAi) WBPaper00047010
- lsm-3: (RNAi) WBPaper00047010
- lsm-4: (RNAi) WBPaper00006395
- lsm-6: (RNAi) WBPaper00006395
- lsm-7: (RNAi) WBPaper00040984
- lsy-2: (RNAi) WBPaper00006395
- M03F4.6: (RNAi) WBPaper00006395
- M04B2.4: (RNAi) WBPaper00005654
- M57.2: (RNAi) WBPaper00005654
- mafr-1: (RNAi) WBPaper00006395
- mag-1: (RNAi) WBPaper00004402
- manf-1: (allele) WBPaper00055101
- map-2: (RNAi) WBPaper00006395
- maph-1.1: (RNAi) WBPaper00004402; (RNAi) WBPaper00006395; (RNAi) WBPaper00040984
- marc-2: (RNAi) WBPaper00006395
- marc-6: (RNAi) WBPaper00030999
- mars-1: (RNAi) WBPaper00005654
- mat-1: (RNAi) WBPaper00004402
- math-33: (RNAi) WBPaper00006395
- mbk-1: (RNAi) WBPaper00026635
- mboa-6: (RNAi) WBPaper00032174
- mca-1: (RNAi) WBPaper00006395
- mca-2: (RNAi) WBPaper00006395
- mce-1: (allele) WBPaper00044854
- mcm-2: (RNAi) WBPaper00031057
- mdh-2: (RNAi) WBPaper00006395
- mdl-1: (allele) WB:WBVar00249359
- mdt-10: (RNAi) WBPaper00006395
- mdt-15: (RNAi) WBPaper00004403; (RNAi) WBPaper00005654; (RNAi) WBPaper00041034; 1 more
- mdt-17: (RNAi) WBPaper00006395
- mdt-18: (RNAi) WBPaper00005599; (RNAi) WBPaper00006395; (RNAi) WBPaper00028984
- mdt-21: (RNAi) WBPaper00005654; (RNAi) WBPaper00028984
- mdt-22 (Mediator of RNA polymerase II transcription subunit 22): (RNAi) WBPaper00006395
- mdt-28: (RNAi) WBPaper00006395
- mdt-30: (RNAi) WBPaper00006395
- mdt-6: (RNAi) WBPaper00040984
- mdt-8: (RNAi) WBPaper00006395
- mdt-9: (RNAi) WBPaper00006395
- mel-46: (RNAi) WBPaper00006395
- mep-1: (RNAi) WBPaper00005654; (RNAi) WBPaper00006395
- mes-1: (RNAi) WBPaper00027756
- mesp-1: (RNAi) WBPaper00005599; (RNAi) WBPaper00006395
- met-1: (RNAi) WBPaper00026635
- metr-1: (allele) WBPaper00044854
- mett-10: (allele) WBPaper00034719
- mev-1 (Succinate dehydrogenase cytochrome b560 subunit, mitochondrial): (RNAi) WBPaper00005654; (RNAi) WBPaper00040490
- mfap-1: (RNAi) WBPaper00004402
- mff-2: (RNAi) WBPaper00036429
- mfsd-13.2: (RNAi) WBPaper00030811
- mfsd-6: (RNAi) WBPaper00040984
- mgl-1: (RNAi) WBPaper00005654
- mgrn-1: (RNAi) WBPaper00006395
- mig-10: (RNAi) WBPaper00006395
- mig-6: (RNAi) WBPaper00005654
- mir-1832.1: (RNAi) WBPaper00005654; (RNAi) WBPaper00006395; (RNAi) WBPaper00003988
- mir-1833: (RNAi) WBPaper00005654; (RNAi) WBPaper00040984; (RNAi) WBPaper00041034
- mir-353: (RNAi) WBPaper00024924; (RNAi) WBPaper00040984
- mir-5595: (RNAi) WBPaper00036429
- mlc-1: (RNAi) WBPaper00006395
- mlst-8: (RNAi) WBPaper00004402; (RNAi) WBPaper00006395
- mlt-11: (RNAi) WBPaper00040984
- mlt-8: (RNAi) WBPaper00040984
- mlt-9: (RNAi) WBPaper00024497
- mma-1: (RNAi) WBPaper00005654
- moc-5 (GTP 3',8-cyclase): (RNAi) WBPaper00006395
- mog-2: (allele) WBPaper00038354
- mog-7: (RNAi) WBPaper00005654
- mogs-1: (RNAi) WBPaper00006395
- mom-2: (RNAi) WBPaper00027756
- mom-5: (RNAi) WBPaper00027756
- mrck-1: (RNAi) WBPaper00006395
- mrp-5: (RNAi) WBPaper00005654; (RNAi) WBPaper00006395
- mrpl-1: (allele) WBPaper00042060; (RNAi) WBPaper00005654
- mrpl-10: (RNAi) WBPaper00006395; (RNAi) WBPaper00040984
- mrpl-11: (RNAi) WBPaper00005599; (RNAi) WBPaper00005654
- mrpl-12: (RNAi) WBPaper00005654
- mrpl-15: (RNAi) WBPaper00004402
- mrpl-16: (RNAi) WBPaper00005654
- mrpl-17: (RNAi) WBPaper00004402; (RNAi) WBPaper00006395
- mrpl-18: (RNAi) WBPaper00005654; (RNAi) WBPaper00006395
- mrpl-2: (RNAi) WBPaper00005654; (RNAi) WBPaper00006395
- mrpl-21: (RNAi) WBPaper00005654; (RNAi) WBPaper00006395; (RNAi) WBPaper00036429
- mrpl-23: (RNAi) WBPaper00024497
- mrpl-28 (Large ribosomal subunit protein bL28m): (RNAi) WBPaper00004651; (RNAi) WBPaper00005654; (RNAi) WBPaper00042204
- mrpl-30: (RNAi) WBPaper00005654
- mrpl-32: (RNAi) WBPaper00005654
- mrpl-36 (Ribosomal protein): (RNAi) WBPaper00004403
- mrpl-37: (RNAi) WBPaper00005654
- mrpl-4: (RNAi) WBPaper00005654
- mrpl-40: (RNAi) WBPaper00005654
- mrpl-41: (RNAi) WBPaper00005654
- mrpl-42: (RNAi) WBPaper00005654; (RNAi) WBPaper00006395
- mrpl-44 (Large ribosomal subunit protein mL44): (RNAi) WBPaper00005654
- mrpl-46: (RNAi) WBPaper00005654; (RNAi) WBPaper00006395
- mrpl-47: (RNAi) WBPaper00004402; (RNAi) WBPaper00005659; (RNAi) WBPaper00006395; 1 more
- mrpl-48: (RNAi) WBPaper00005654
- mrpl-50: (RNAi) WBPaper00005654
- mrpl-51 (Large ribosomal subunit protein mL51): (RNAi) WBPaper00005654; (RNAi) WBPaper00006395
- mrpl-54: (RNAi) WBPaper00006395
- mrpl-55: (RNAi) WBPaper00005654; (RNAi) WBPaper00006395
- mrps-10: (RNAi) WBPaper00005654
- mrps-11: (RNAi) WBPaper00005654; (RNAi) WBPaper00006395
- mrps-14: (RNAi) WBPaper00005654
- mrps-16: (RNAi) WBPaper00005654; (RNAi) WBPaper00006395
- mrps-17: (RNAi) WBPaper00005654
- mrps-18.C (28S ribosomal protein S18c, mitochondrial): (RNAi) WBPaper00005654
- mrps-18C (Large ribosomal subunit protein uL3m): (RNAi) WBPaper00005654; (RNAi) WBPaper00006395
- mrps-2: (RNAi) WBPaper00005654
- mrps-21: (RNAi) WBPaper00005654
- mrps-23: (RNAi) WBPaper00005654; (RNAi) WBPaper00006395
- mrps-28: (RNAi) WBPaper00005654; (RNAi) WBPaper00006395
- mrps-30: (RNAi) WBPaper00040984
- mrps-31: (RNAi) WBPaper00004403
- mrps-33: (RNAi) WBPaper00005654
- mrps-34: (RNAi) WBPaper00005654; (RNAi) WBPaper00006395
- mrps-5: (RNAi) WBPaper00005654
- mrps-9: (RNAi) WBPaper00005654
- msp-152: (RNAi) WBPaper00030811
- msp-33: (RNAi) WBPaper00030811
- msp-40: (RNAi) WBPaper00030811
- mtch-1: (RNAi) WBPaper00005654
- mthf-1: (RNAi) WBPaper00005654; (RNAi) WBPaper00006395
- mtig-1: (RNAi) WBPaper00031057
- mtl-1: (RNAi) WBPaper00030811
- mtl-2: (RNAi) WBPaper00030811
- mtm-3: (RNAi) WBPaper00027756
- mtr-4: (RNAi) WBPaper00005599; (RNAi) WBPaper00005654; (RNAi) WBPaper00031057
- mua-6: (RNAi) WBPaper00006395
- mul-1: (RNAi) WBPaper00030811
- mup-2: (RNAi) WBPaper00006395
- mus-81: (allele) WB:WBVar00250898
- mxl-2: (allele) WB:WBVar00250507
- mxl-3: (allele) WB:WBVar00251444
- myrf-1: (RNAi) WBPaper00040984
- mys-1: (RNAi) WBPaper00027756
- nap-1: (RNAi) WBPaper00005654; (RNAi) WBPaper00006395; (RNAi) WBPaper00027756
- nas-11 (Zinc metalloproteinase nas-11): (RNAi) WBPaper00005654
- nasp-1: (RNAi) WBPaper00044013
- natc-1: (RNAi) WBPaper00005654
- nath-10: (RNAi) WBPaper00004402; (RNAi) WBPaper00036429; (RNAi) WBPaper00042204
- nbs-1: (RNAi) WBPaper00040984
- ncbp-1: (RNAi) WBPaper00004402; (RNAi) WBPaper00036213; (RNAi) WBPaper00042204
- ncbp-2: (RNAi) WBPaper00036213
- ncx-2: (RNAi) WBPaper00006395
- ndab-1: (RNAi) WBPaper00005654; (RNAi) WBPaper00006395
- ndab-2: (RNAi) WBPaper00005654; (RNAi) WBPaper00006395; (RNAi) WBPaper00042204
- ndg-4: (RNAi) WBPaper00027756
- ndua-13: (RNAi) WBPaper00004402; (RNAi) WBPaper00040984
- ndua-5: (RNAi) WBPaper00005654
- ndub-10: (RNAi) WBPaper00040984
- ndub-2: (RNAi) WBPaper00040984; (RNAi) WBPaper00042204
- ndub-3: (RNAi) WBPaper00005654
- ndub-6: (RNAi) WBPaper00005654
- ndub-7: (RNAi) WBPaper00004402; (RNAi) WBPaper00005659
- ndub-8: (RNAi) WBPaper00040984; (RNAi) WBPaper00042204
- nduc-2: (RNAi) WBPaper00005654; (RNAi) WBPaper00040984
- nduf-6: (RNAi) WBPaper00006395
- nduf-7: (RNAi) WBPaper00040984; (RNAi) WBPaper00042204
- nduf-9: (RNAi) WBPaper00005654
- ndus-8: (RNAi) WBPaper00005654; (RNAi) WBPaper00040984
- ndx-4: (RNAi) WBPaper00005654; (RNAi) WBPaper00006395
- ned-8: (RNAi) WBPaper00006395
- nekl-2: (RNAi) WBPaper00027756
- nekl-3: (RNAi) WBPaper00006395
- nemt-1: (RNAi) WBPaper00027756
- nfu-1: (RNAi) WBPaper00006395
- ngp-1: (RNAi) WBPaper00004402; (RNAi) WBPaper00004509
- nhr-10: (allele) WBPaper00042258
- nhr-198: (RNAi) WBPaper00006395
- nhr-23: (RNAi) WBPaper00003081; (RNAi) WBPaper00040984
- nhr-25: (RNAi) WBPaper00006395; (RNAi) WBPaper00040984
- nhr-264 (Nuclear Hormone Receptor family): (RNAi) WBPaper00027135
- nhr-267 (Nuclear receptor domain-containing protein): (RNAi) WBPaper00027135
- nhr-35 (Nuclear hormone receptor family member nhr-35): (allele) WB:WBVar00249950
- nhr-49: (RNAi) WBPaper00006395; (RNAi) WBPaper00027756
- nhr-61: (RNAi) WBPaper00005654; (RNAi) WBPaper00006395
- nhr-64: (RNAi) WBPaper00036075
- nhr-66: (RNAi) WBPaper00027756
- nhr-67: (allele) WBPaper00030973; (RNAi) WBPaper00006395; (RNAi) WBPaper00006412; 1 more
- nhr-8: (RNAi) WBPaper00027756
- nhr-80: (RNAi) WBPaper00027749
- nhr-91: (RNAi) WBPaper00024370
- nhx-1: (RNAi) WBPaper00006395
- nhx-2: (RNAi) WBPaper00005654; (RNAi) WBPaper00006186; (RNAi) WBPaper00040984
- nifk-1: (RNAi) WBPaper00005599; (RNAi) WBPaper00005654; (RNAi) WBPaper00042204
- nipi-3: (RNAi) WBPaper00006395
- nkb-1: (RNAi) WBPaper00006395
- nlp-40: (allele) WB:WBVar00252636; (RNAi) WBPaper00004651
- nlp-48: (RNAi) WBPaper00036429
- nlp-55 (Neuropeptide-Like Protein): (RNAi) WBPaper00006395
- nmt-1: (RNAi) WBPaper00006395
- nmy-2: (RNAi) WBPaper00028984
- nob-1: (RNAi) WBPaper00006395
- nobh-1: (RNAi) WBPaper00004402; (RNAi) WBPaper00005654; (RNAi) WBPaper00006395; 1 more
- nog-1: (allele) WBPaper00057242; (RNAi) WBPaper00005654; (RNAi) WBPaper00024497; 3 more
- nol-10: (RNAi) WBPaper00005599; (RNAi) WBPaper00005654
- nol-14: (RNAi) WBPaper00042204
- nol-16: (RNAi) WBPaper00004402; (RNAi) WBPaper00004509
- nol-53: (RNAi) WBPaper00005654; (RNAi) WBPaper00042204
- nol-56: (RNAi) WBPaper00005599; (RNAi) WBPaper00005654
- nol-58: (RNAi) WBPaper00005599
- nol-9: (RNAi) WBPaper00006395
- nola-3: (RNAi) WBPaper00004402; (RNAi) WBPaper00006395
- nosr-1: (RNAi) WBPaper00004651
- npl-4.1: (RNAi) WBPaper00006395
- npl-4.2: (RNAi) WBPaper00006395; (RNAi) WBPaper00024497
- npp-11: (RNAi) WBPaper00006395
- npp-15: (RNAi) WBPaper00006202
- npp-2: (RNAi) WBPaper00004402; (RNAi) WBPaper00006395; (RNAi) WBPaper00004509
- npp-20: (RNAi) WBPaper00005654
- npp-4: (RNAi) WBPaper00006395; (RNAi) WBPaper00006202
- npp-5: (RNAi) WBPaper00006202
- npp-8: (RNAi) WBPaper00040984
- npr-1: (allele) WBPaper00044939
- nsf-1: (RNAi) WBPaper00040984
- nspd-5: (RNAi) WBPaper00004651
- nspg-10: (RNAi) WBPaper00006395
- nst-1: (RNAi) WBPaper00005654; (RNAi) WBPaper00036429
- nstp-10: (RNAi) WBPaper00006395
- nsun-1: (RNAi) WBPaper00005599; (RNAi) WBPaper00005654
- ntfc-1: (RNAi) WBPaper00005654; (RNAi) WBPaper00041034
- ntl-2.1: (RNAi) WBPaper00006395; (RNAi) WBPaper00024497
- ntl-4 (CCR4-NOT transcription complex subunit 4): (RNAi) WBPaper00006395
- nuaf-6: (RNAi) WBPaper00004651
- nubp-1: (RNAi) WBPaper00006395
- nucl-1: (RNAi) WBPaper00005599
- nud-1: (RNAi) WBPaper00005599; (RNAi) WBPaper00005654; (RNAi) WBPaper00006395
- nuo-1: (RNAi) WBPaper00024944; (RNAi) WBPaper00040984; (RNAi) WBPaper00042204
- nuo-2: (RNAi) WBPaper00004402
- nuo-3: (RNAi) WBPaper00005654
- nuo-4: (RNAi) WBPaper00005654; (RNAi) WBPaper00040984
- nuo-5: (RNAi) WBPaper00005654
- nurf-1: (RNAi) WBPaper00006395; (RNAi) WBPaper00036429
- oac-14: (RNAi) WBPaper00030811
- oaz-1: (allele) WB:WBVar00251615
- odd-2: (RNAi) WBPaper00006395
- ogdh-1: (RNAi) WBPaper00005654; (RNAi) WBPaper00040984
- orc-2 (Origin recognition complex subunit 2): (RNAi) WBPaper00006395
- osm-11: (RNAi) WBPaper00006395; (RNAi) WBPaper00028499
- osm-7 (uncharacterized protein): (RNAi) WBPaper00005654; (RNAi) WBPaper00006395; (RNAi) WBPaper00028499
- osr-1 (TPR_REGION domain-containing protein): (RNAi) WBPaper00006395
- ost-1: (RNAi) WBPaper00004651
- ostb-1: (RNAi) WBPaper00005654
- oxa-1: (RNAi) WBPaper00006395
- pab-1: (RNAi) WBPaper00005654; (RNAi) WBPaper00006395; (RNAi) WBPaper00040984; 1 more
- pabp-2: (RNAi) WBPaper00005599
- pad-1: (RNAi) WBPaper00006395
- pal-1 (Homeobox protein pal-1): (RNAi) WBPaper00040984
- pals-12: (RNAi) WBPaper00030811
- pals-17: (RNAi) WBPaper00005654
- pals-3: (RNAi) WBPaper00030811
- pals-33: (RNAi) WBPaper00030811
- pam-1: (allele) WB:WBVar00249771
- pan-1: (RNAi) WBPaper00040984
- pap-1: (RNAi) WBPaper00005654
- paqr-2: (allele) WBPaper00039827; (allele) WBPaper00049467
- par-6: (RNAi) WBPaper00006395
- pars-1: (RNAi) WBPaper00005654; (RNAi) WBPaper00040984; (RNAi) WBPaper00041034
- pars-2: (RNAi) WBPaper00006395
- pas-1: (RNAi) WBPaper00040984
- pas-3: (RNAi) WBPaper00004402; (RNAi) WBPaper00006395
- pas-4: (RNAi) WBPaper00004402; (RNAi) WBPaper00040984
- pas-5: (RNAi) WBPaper00040984
- pas-6: (RNAi) WBPaper00040984
- pas-7: (RNAi) WBPaper00040984
- pat-10: (RNAi) WBPaper00026635
- pat-12: (RNAi) WBPaper00005654
- patr-1: (RNAi) WBPaper00005654; (RNAi) WBPaper00006395; (RNAi) WBPaper00026635
- pbo-1: (allele) WB:WBVar00242456; (allele) WB:WBVar00252329; (RNAi) WBPaper00004651
- pbrm-1: (RNAi) WBPaper00004402
- pbs-1 (Proteasome subunit beta): (RNAi) WBPaper00040984
- pbs-2: (RNAi) WBPaper00040984
- pbs-3: (RNAi) WBPaper00040984
- pbs-4: (RNAi) WBPaper00040984
- pbs-6: (RNAi) WBPaper00040984
- pbs-7: (RNAi) WBPaper00040984
- pcca-1: (allele) WBPaper00044854
- pcyt-1: (RNAi) WBPaper00040984; (RNAi) WBPaper00041034
- pdcd-2: (RNAi) WBPaper00005654; (RNAi) WBPaper00006395
- pdha-1: (RNAi) WBPaper00005654; (RNAi) WBPaper00040984
- pdhb-1: (RNAi) WBPaper00005654; (RNAi) WBPaper00006395
- peb-1: (RNAi) WBPaper00024643
- penr-1: (RNAi) WBPaper00005599; (RNAi) WBPaper00005654
- pept-1 (Peptide transporter family 1): (RNAi) WBPaper00005654; (RNAi) WBPaper00006186; (RNAi) WBPaper00040984
- pfas-1: (RNAi) WBPaper00026635
- pfd-1: (RNAi) WBPaper00005654
- pfd-6: (RNAi) WBPaper00004402; (RNAi) WBPaper00006395
- pfs-2: (RNAi) WBPaper00024497; (RNAi) WBPaper00040984
- pgm-2: (RNAi) WBPaper00005654
- pgp-1: (allele) WBPaper00041076
- pha-3: (allele) WBPaper00001709
- pha-4 (Defective pharyngeal development protein 4): (RNAi) WBPaper00005654
- phb-2: (RNAi) WBPaper00005654; (RNAi) WBPaper00006395; (RNAi) WBPaper00027723; 1 more
- phdh-1 (D-3-phosphoglycerate dehydrogenase): (RNAi) WBPaper00004769
- phkg-1: (allele) WB:WBVar00252818; (RNAi) WBPaper00031057; (RNAi) WBPaper00040984
- pho-1: (allele) WBPaper00024976
- pigb-1 (Mannosyltransferase): (RNAi) WBPaper00005654; (RNAi) WBPaper00041034
- pld-1 (Phospholipase): (RNAi) WBPaper00046120
- plpp-1.2 (Phosphatidic acid phosphatase type 2/haloperoxidase domain-containing protein;Phospholipid phosphatase homolog 1.2 homolog): (RNAi) WBPaper00030811
- pmlr-1 (FHA domain-containing protein): (RNAi) WBPaper00004402
- pmt-1: (RNAi) WBPaper00005654; (RNAi) WBPaper00040984
- pnk-1: (RNAi) WBPaper00004402; (RNAi) WBPaper00006395
- pno-1 (RNA-binding protein pno-1): (RNAi) WBPaper00042204
- pod-2: (RNAi) WBPaper00040984
- pold-2 (putative DNA polymerase delta small subunit): (RNAi) WBPaper00006395
- popl-1: (RNAi) WBPaper00004403; (RNAi) WBPaper00005599; (RNAi) WBPaper00005654
- popl-4: (RNAi) WBPaper00005599; (RNAi) WBPaper00006395
- popl-7 (Protein kish): (RNAi) WBPaper00005654
- ppcd-1: (RNAi) WBPaper00006395
- pptr-1: (allele) WB:WBVar00251881; (RNAi) WBPaper00032946
- ppw-1: (RNAi) WBPaper00040984
- prel-3: (RNAi) WBPaper00006395
- prmt-1: (allele) WBPaper00038379; (RNAi) WBPaper00006395; (RNAi) WBPaper00024497
- pro-1: (allele) WB:WBVar00090923; (RNAi) WBPaper00005654
- pro-2: (RNAi) WBPaper00005654
- pro-3: (RNAi) WBPaper00005654
- pros-1: (RNAi) WBPaper00006395
- prp-18: (RNAi) WBPaper00006395
- prp-21: (RNAi) WBPaper00040984
- prp-38: (RNAi) WBPaper00005599; (RNAi) WBPaper00042204
- prp-4: (RNAi) WBPaper00004402; (RNAi) WBPaper00042204
- prp-40: (RNAi) WBPaper00005654; (RNAi) WBPaper00006395
- prp-6: (RNAi) WBPaper00006395
- prp-8: (allele) WBPaper00059062; (RNAi) WBPaper00040984
- prpf-4: (RNAi) WBPaper00006395
- prx-1: (RNAi) WBPaper00006395
- prx-10: (RNAi) WBPaper00004403; (RNAi) WBPaper00005654; (RNAi) WBPaper00006395
- prx-12: (RNAi) WBPaper00005654; (RNAi) WBPaper00006395
- prx-13: (RNAi) WBPaper00005654
- prx-14 (Peroxisomal membrane protein PEX14): (RNAi) WBPaper00005654
- prx-19: (RNAi) WBPaper00005654; (RNAi) WBPaper00006395
- prx-2 (RING-type E3 ubiquitin transferase (cysteine targeting)): (RNAi) WBPaper00005654; (RNAi) WBPaper00006395
- prx-3: (RNAi) WBPaper00006395
- prx-5: (RNAi) WBPaper00005654
- prx-6: (RNAi) WBPaper00006395
- pry-1 (Axin-like protein pry-1): (RNAi) WBPaper00028984
- psd-1: (RNAi) WBPaper00005654; (RNAi) WBPaper00006395
- ptc-1: (RNAi) WBPaper00040984
- ptc-3: (RNAi) WBPaper00040984
- ptpn-22: (RNAi) WBPaper00046120
- ptr-2: (RNAi) WBPaper00004402

Identifier: WBPhenotype:0000031
Parent terms: is a general pace of development variant; is a retarded heterochronic variations; is a growth rate variant
